# cell-substrate adhesion (GO:0031589)

Organism: Rattus norvegicus
Source: miEAA, GO Annotations indirect mature

microRNAs (3):
rno-miR-124-3p, rno-miR-21-5p, rno-miR-29b-3p
